SLC14A2 (Homo sapiens): relations recorded in curated interaction databases

SLC14A2 interacts with C4orf3 (IntAct/BioGRID) [PMID 32296183]; CMTM7 (IntAct/BioGRID) [PMID 32296183]; EHHADH (IntAct/BioGRID) [PMID 32296183]; LAT (IntAct/BioGRID) [PMID 32296183]; LRP10 (IntAct/BioGRID) [PMID 32296183]; MDM2 (BioGRID) [PMID 31509007]; MLF1 (BioGRID) [PMID 33961781]; PKP2 (IntAct/BioGRID) [PMID 28514442]; PLN (IntAct/BioGRID) [PMID 32296183]; PLP2 (IntAct/BioGRID) [PMID 32296183]; SEC22A (IntAct/BioGRID) [PMID 32296183]; SNAPIN (IntAct) [PMID 17702749]; TMEM97 (IntAct/BioGRID) [PMID 32296183]; TNF (IntAct/BioGRID) [PMID 32296183]; TRARG1 (BioGRID) [PMID 32296183]; TUBA8 (BioGRID) [PMID 32296183]; VAMP5 (IntAct/BioGRID) [PMID 32296183].